# Neuronal cell body

Organism: Homo sapiens
Source: Enrichr library Jensen COMPARTMENTS
Set type: proteins located in a subcellular compartment
Resource: http://compartments.jensenlab.org/

Genes (403):
A8K854, ACSL4, ACVRL1, ADA, ADAM21, ADCY10, ADNP, ADORA1, AGFG1, AGRP, AIF1, AKAP9, ALCAM, ALS2, AMFR, AMIGO1, ANG, ANXA3, APBB1, APOB, APOD, APOE, ARG1, ARHGEF2, ARHGEF7,
ASCL1, ASIC2, ASS1, ASTN1, ASTN2, ATP13A2, ATP2B1, ATP2B2, ATP7A, ATXN10, AURKA, AZIN2, BAIAP2, BGLAP, BMPR1A, BMPR1B, BMPR2, BRD1, BRINP1, BRINP2, BRINP3, BRS3, C4A, CACNA1A, CACNA1B,
CACNA1F, CAD, CALB1, CALCA, CAMK2D, CAMK2N1, CANX, CASP5, CCK, CCN3, CCR2, CCR4, CDC42, CDK5, CDK5R1, CHRM2, CHRNA10, CHRNA3, CHRNA4, CIB1, CIT, CNGA3, CNKSR2, CNN3, CNR2,
CNTN2, CNTNAP2, COBL, CPE, CPLX1, CPLX2, CPNE5, CPNE6, CREB3, CRH, CRHBP, CRIPT, CRTC1, CRYAB, CSNK1E, CST3, CTNND2, CTSV, CX3CR1, CYBA, CYBB, CYGB, CYP17A1, DAB1, DAB2IP,
DDC, DDN, DENND1A, DGKI, DHODH, DLG3, DNER, DPYSL2, DPYSL5, DRD2, DRP2, DVL1, EEF1A2, EFHC1, EFNA2, EIF4A3, ELK1, ELOVL5, ENC1, ENDOG, ENO2, EPHA4, EPHA5, EPHA7, EPHB2,
ERMN, FABP7, FBXO31, FKBP4, FLNA, FLRT1, FMR1, FRMD7, FUS, FZD3, GABRA2, GABRA5, GAL, GDPD5, GIP, GLRA1, GLRA3, GLRA4, GLRX2, GLRX5, GLUL, GNAT1, GNRH1, GOT2, GPM6A,
GRIA1, GRIK2, GRIK3, GRIK5, GRIN3A, GRIN3B, GRK4, GSK3B, GTF2I, HCFC1, HCN3, HDAC6, HIP1R, HOMER2, HPCA, HPN, HSP90AA1, HTR2A, HTR3A, IAPP, IFNG, IGSF9B, IL6ST, ILK, INHA,
INPP5F, ITGA1, ITGA8, ITPR3, KATNB1, KCNA1, KCNA2, KCNAB1, KCNB1, KCNB2, KCNC1, KCNC2, KCNC3, KCND1, KCND2, KCNE3, KCNH1, KCNJ11, KCNJ14, KCNJ2, KCNK1, KCNK2, KCNN2, KCNN3, KIF5A,
KISS1, KLHL1, KLHL14, KLHL17, KLHL24, KNCN, KNDC1, LAMP1, LPAR1, LRIT3, LRP1, LRP4, LRP6, LRP8, LRRK2, LSM1, MAGOHB, MAP1S, MAP2K4, MAPK1, MAPK8IP2, MBP, MCRS1, MPL, MT-ND1,
MTOR, MUL1, MYH10, MYO10, MYO1D, MYO5A, NAIP, NCDN, NCF1, NDEL1, NDN, NDUFS7, NEURL1, NEUROG1, NGB, NLRP1, NPFF, NQO1, NRGN, NRP1, NRSN1, NRSN2, NRXN1, NSMF, NTRK1,
NTSR1, NUMA1, OLFM1, OMP, OPRK1, OPRM1, P2RX3, P2RX4, P2RX7, PAFAH1B1, PAM, PARD3, PCSK2, PDE10A, PDE11A, PDE1A, PDE1B, PDE9A, PDPK1, PDYN, PENK, PHAX, PI4K2A, PICALM, PJVK,
PLK3, PLXDC1, PMM1, PMM2, PNOC, POLR2M, PPARGC1A, PPP1CA, PPP1R1B, PPP1R9A, PPP5C, PPT1, PRKAR2B, PRKCZ, PSD2, PSEN1, PSEN2, PTBP2, PTK2B, PTPRF, PTPRK, PTPRN, PURA, PVALB, RAB17,
RAB5A, RAB8A, RAC3, RACK1, RAP1GAP, RAPGEF2, RARA, RBFOX3, RBM8A, RET, RGS10, RGS8, RIC3, RIN1, RPTOR, RRM1, RTN4R, RUFY3, S100A5, S100B, SERPINF1, SEZ6, SEZ6L, SHANK2, SHPK,
SHTN1, SIAH2, SIRT2, SKOR1, SLC12A5, SLC17A8, SLC1A3, SLC1A4, SLC25A27, SLC31A1, SLC38A2, SLC38A7, SLC4A10, SLC4A8, SLC5A7, SLC6A3, SLC8A2, SLC8A3, SMN1, SMN2, SMURF1, SNAP47, SNCAIP, SNCG, SNPH,
SOD1, SORT1, SOS1, SPTBN2, SPTBN4, SRCIN1, SRD5A1, SRR, SRSF10, SST, STAR, STAU1, STMN2, STRN, STRN3, SYNPO, SYT5, TAC1, TACR3, TANC1, TBX21, TGFB1, TGFB2, TGFB3, TH,
TIAM1, TIMP2, TMEM100, TMPRSS3, TMPRSS5, TNFRSF1B, TOP1, TPX2, TRPC5, TRPM2, TRPM4, TRPM5, TRPV1, TTLL7, TUBB3, TUBB4A, TXN2, UBB, UBXN1, UCHL1, UCN, UNC5A, VPS16, VTI1A, VTI1B,
YKT6, ZNF385A, ZPR1
